Set: pmpcb
Species: Homo sapiens
Database: Harmonizome dataset GeneRIF Biological Term Annotations
Description: peptidase (mitochondrial processing) beta. This gene is a member of the peptidase M16 family and encodes a protein with a zinc-binding motif. This protein is located in the mitochondrial matrix and catalyzes the cleavage of the leader peptides of precursor proteins newly imported into the mitochondria, though it only functions as part of a heterodimeric complex. [provided by RefSeq, Jul 2008] (NCBI Entrez Gene Database, 9512)
Set type: biological term
Association: gene-biological term associations from literature-supported statements describing functions of genes
Measurement: association by literature curation

Genes (5):
ERCC1 PNPT1 BSG PMPCB HMMR
